Organism: Xenopus laevis
Source: Alliance of Genome Resources disease annotations
Evidence codes: IEA electronic annotation

Associated genes (2):
- ccdc88c.L (coiled-coil domain containing 88C L homeolog): implicated via orthology, IEA based on CCDC88C (Hsa)
- ccdc88c.S (coiled-coil domain containing 88C S homeolog): implicated via orthology, IEA based on CCDC88C (Hsa)

Disease: spinocerebellar ataxia 40
An autosomal dominant cerebellar ataxia that is characterized by progressive gait abnormalities, dysarthria, tremor and hyporeflexia, has material basis in mutation in the CCDC88C gene.
Identifier: DOID:0050986
Synonyms: SCA40; spinocerebellar ataxia type 40
Parent terms: is a autosomal dominant cerebellar ataxia
